WDR82 (Homo sapiens): relations recorded in curated interaction databases

WDR82 interacts with AAMDC (BioGRID) [PMID 24981860]; ADARB1 (BioGRID) [PMID 32433965]; AHCY (IntAct) [PMID 28877994]; AIMP2 (BioGRID) [PMID 31792442]; ARG1 (BioGRID) [PMID 37689310]; ARHGAP11A (IntAct/BioGRID) [PMID 32203420]; ASH2L (IntAct/BioGRID/HPRD) [PMID 16253997, 20516061, 23508102, 23870121, 24981860, 31076518 and 1 more]; ATF1 (BioGRID) [PMID 29884807, 35271311]; ATXN2L (BioGRID) [PMID 24981860]; BCR (BioGRID) [PMID 36736316]; BECN1 (IntAct) [PMID 20562859]; BIRC2 (IntAct/BioGRID) [PMID 23524849]; BIRC3 (IntAct/BioGRID) [PMID 23524849]; BOD1 (BioGRID) [PMID 23508102]; BOD1L1 (BioGRID) [PMID 35831314]; BRD4 (BioGRID) [PMID 32416067]; C17orf49 (BioGRID) [PMID 20516061]; C1orf35 (BioGRID) [PMID 24981860]; CBX4 (BioGRID) [PMID 24981860]; CCNF (BioGRID) [PMID 36114006]; CCNT1 (IntAct/BioGRID) [PMID 24981860]; CCNT2 (BioGRID) [PMID 24981860]; CCT2 (BioGRID) [PMID 37689310]; CCT3 (BioGRID) [PMID 20516061]; CCT5 (BioGRID) [PMID 20516061, 37689310].
WDR82 interacts with CCT6A (BioGRID) [PMID 37689310]; CCT7 (BioGRID) [PMID 20516061]; CDC73 (BioGRID) [PMID 37689310]; CDK9 (BioGRID) [PMID 24981860]; CEP63 (IntAct) [PMID 35709258]; CPSF6 (BioGRID) [PMID 35271311]; CPSF7 (BioGRID) [PMID 24981860]; CSNK2A1 (BioGRID) [PMID 36736316]; CSNK2A2 (BioGRID) [PMID 36736316]; CSNK2A3 (BioGRID) [PMID 36736316]; CSNK2B (BioGRID) [PMID 35271311]; CTTN (IntAct/BioGRID) [PMID 24981860, 28877994]; CUL3 (BioGRID) [PMID 35563538]; CUL4A (IntAct/BioGRID) [PMID 17041588]; CUL4B (IntAct/BioGRID) [PMID 17041588]; CXXC1 (IntAct/BioGRID/HPRD) [PMID 16253997, 18680430, 19410543, 19433449, 20516061, 23508102 and 2 more]; DCD (BioGRID) [PMID 37689310]; DDX42 (BioGRID) [PMID 24981860]; DPY30 (IntAct/BioGRID) [PMID 23870121]; DSP (BioGRID) [PMID 37689310]; DYRK2 (IntAct/BioGRID) [PMID 32707033]; EIF5A (BioGRID) [PMID 24981860]; EP300 (IntAct/BioGRID) [PMID 23870121, 33742100]; ESR1 (IntAct/BioGRID) [PMID 31527615]; ESR2 (BioGRID) [PMID 29509190].
WDR82 interacts with FABP5 (BioGRID) [PMID 37689310]; FAM76B (BioGRID) [PMID 24981860]; FIP1L1 (BioGRID) [PMID 24981860]; FLNA (BioGRID) [PMID 37689310]; FOXA1 (BioGRID) [PMID 30572598]; FUS (BioGRID) [PMID 29884807, 35271311]; FZR1 (BioGRID) [PMID 33306668]; GABARAP (IntAct) [PMID 20562859]; GLOD4 (BioGRID) [PMID 26344197]; GMPPB (BioGRID) [PMID 26344197]; GOT1 (BioGRID) [PMID 26344197]; GRK5 (BioGRID) [PMID 22952844]; H2BC21 (BioGRID) [PMID 35271311]; H2BC3 (BioGRID) [PMID 27248496]; H3-3A (BioGRID) [PMID 36089195]; H3-3B (BioGRID) [PMID 36089195]; H4C1 (BioGRID) [PMID 27248496, 30804502]; H4C11 (BioGRID) [PMID 27248496, 30804502]; H4C12 (BioGRID) [PMID 27248496, 30804502]; H4C13 (BioGRID) [PMID 27248496, 30804502]; H4C14 (BioGRID) [PMID 27248496, 30804502]; H4C15 (BioGRID) [PMID 27248496, 30804502]; H4C16 (BioGRID) [PMID 27248496, 30804502]; H4C2 (BioGRID) [PMID 27248496, 30804502]; H4C3 (BioGRID) [PMID 27248496, 30804502].
WDR82 interacts with H4C4 (BioGRID) [PMID 27248496, 30804502]; H4C5 (BioGRID) [PMID 27248496, 30804502]; H4C6 (BioGRID) [PMID 27248496, 30804502]; H4C8 (BioGRID) [PMID 27248496, 30804502]; H4C9 (BioGRID) [PMID 27248496, 30804502]; HCFC1 (BioGRID) [PMID 20516061, 24981860, 35831314]; HCFC2 (BioGRID) [PMID 24981860]; HEXIM1 (IntAct/BioGRID/HPRD) [PMID 16253997, 24981860]; HNRNPA1 (BioGRID) [PMID 22446626]; HNRNPH1 (BioGRID) [PMID 26760575]; HNRNPL (BioGRID) [PMID 35271311]; HSPA4 (BioGRID) [PMID 20516061]; HSPA8 (BioGRID) [PMID 20516061]; HTT (IntAct/BioGRID) [PMID 25959826]; HUWE1 (BioGRID) [PMID 25147182]; IKBKE (BioGRID) [PMID 26519536]; INTS13 (BioGRID) [PMID 37689310]; IRF3 (BioGRID) [PMID 26519536]; JCAD (BioGRID) [PMID 37689310]; JUN (IntAct) [PMID 25609649]; KDM6A (BioGRID) [PMID 20516061, 24981860]; KEAP1 (BioGRID) [PMID 37689310]; KMT2A (BioGRID) [PMID 24981860]; KMT2B (BioGRID) [PMID 20516061, 24981860]; KMT2C (BioGRID) [PMID 20516061].
WDR82 interacts with KMT2D (BioGRID) [PMID 20516061]; KMT5C (IntAct/BioGRID) [PMID 24981860]; L1TD1 (IntAct) [PMID 25702638]; MAP1LC3B (BioGRID) [PMID 31006538]; MAVS (BioGRID) [PMID 26519536]; MEN1 (BioGRID) [PMID 24981860, 35850772]; MEPCE (BioGRID) [PMID 24981860]; METTL17 (BioGRID) [PMID 24981860]; MFAP1 (BioGRID) [PMID 24981860]; MIF (BioGRID) [PMID 35271311]; MYC (BioGRID) [PMID 29467282, 30415952]; NAGK (IntAct/BioGRID) [PMID 21900206]; NAPA (IntAct) [PMID 28877994]; NAPG (IntAct) [PMID 28877994]; NCOA6 (BioGRID) [PMID 35831314]; NDC80 (IntAct/BioGRID) [PMID 24981860]; NLRP7 (BioGRID) [PMID 33838681]; NR2C2 (BioGRID) [PMID 30463901]; NSRP1 (BioGRID) [PMID 24981860]; NTRK1 (BioGRID) [PMID 25921289]; NUDT21 (BioGRID) [PMID 24981860]; NUFIP2 (BioGRID) [PMID 24981860]; OBSCN (BioGRID) [PMID 37689310]; OCRL (BioGRID) [PMID 32203420]; OGT (IntAct/BioGRID) [PMID 23353889, 35831314].
WDR82 interacts with OSGEP (IntAct/BioGRID) [PMID 21900206]; PAXIP1 (BioGRID) [PMID 20516061, 35831314]; PFDN5 (BioGRID) [PMID 37689310]; PFDN6 (BioGRID) [PMID 37689310]; PHB1 (BioGRID) [PMID 27025967]; PHGDH (IntAct) [PMID 28877994]; PLEKHA4 (BioGRID) [PMID 31091453]; PLEKHA5 (BioGRID) [PMID 37689310]; PLEKHA7 (IntAct) [PMID 28877994]; PLVAP (BioGRID) [PMID 37689310]; POLR2A (BioGRID) [PMID 20516061, 35325203, 37689310]; POLR2B (BioGRID) [PMID 20516061]; PPIE (BioGRID) [PMID 27684187]; PPIL3 (BioGRID) [PMID 26344197]; PPIL4 (BioGRID) [PMID 24981860]; PPP1CA (IntAct/BioGRID) [PMID 20516061, 24981860, 27880917, 28330616, 29669786, 35831314]; PPP1CB (IntAct/BioGRID) [PMID 20516061, 24981860, 27880917, 28330616, 35831314]; PPP1CC (IntAct/BioGRID) [PMID 20516061, 24366813, 27880917, 28330616, 30344098]; PPP1R10 (IntAct/BioGRID) [PMID 20516061, 24981860]; PPP1R12A (BioGRID) [PMID 35831314]; PPP1R3A (BioGRID) [PMID 24366813]; PRKN (BioGRID) [PMID 35256949]; PRMT1 (BioGRID) [PMID 34728620]; PRMT5 (BioGRID) [PMID 35831314]; PRP4K (BioGRID) [PMID 24981860].
WDR82 interacts with PSPC1 (BioGRID) [PMID 24981860]; PYDC1 (BioGRID) [PMID 20516061]; RACK1 (BioGRID) [PMID 37689310]; RAD18 (BioGRID) [PMID 31076518]; RAE1 (BioGRID) [PMID 26344197]; RAF1 (BioGRID) [PMID 36244648]; RBBP5 (IntAct/BioGRID/HPRD) [PMID 16253997, 20516061, 23508102, 23870121, 24981860, 31076518 and 1 more]; RBM10 (BioGRID) [PMID 20516061]; RBM11 (BioGRID) [PMID 37689310]; RBM14 (BioGRID) [PMID 35271311]; RBM15B (BioGRID) [PMID 24981860]; RBM3 (BioGRID) [PMID 35271311]; RBM39 (BioGRID) [PMID 35271311]; RBX1 (BioGRID) [PMID 30349055]; RC3H2 (BioGRID) [PMID 30209976]; RECQL4 (BioGRID) [PMID 29229926]; RIGI (BioGRID) [PMID 26519536]; RNF8 (BioGRID) [PMID 35831895]; RPA1 (BioGRID) [PMID 24332808]; RPA2 (BioGRID) [PMID 24332808]; RPA3 (BioGRID) [PMID 24332808]; RPN1 (IntAct) [PMID 28877994]; RPRD1B (IntAct) [PMID 28877994]; RPS19 (BioGRID) [PMID 24981860]; RPSA (IntAct) [PMID 28877994].
WDR82 interacts with RRBP1 (IntAct) [PMID 28877994]; RRP1B (IntAct) [PMID 20926688]; RSPRY1 (IntAct) [PMID 28877994]; SAFB (IntAct) [PMID 28877994]; SART1 (BioGRID) [PMID 24981860]; SDC4 (IntAct) [PMID 28877994]; SEC13 (IntAct) [PMID 28877994]; SEC23A (IntAct) [PMID 28877994]; SEC23B (IntAct) [PMID 28877994]; SEC24C (IntAct) [PMID 28877994]; SEH1L (IntAct) [PMID 28877994]; SEMA7A (IntAct) [PMID 28877994]; SEPHS1 (IntAct) [PMID 28877994]; SEPTIN2 (IntAct) [PMID 28877994]; SEPTIN7 (IntAct) [PMID 28877994]; SERPINH1 (IntAct) [PMID 28877994]; SET (IntAct) [PMID 28877994]; SETD1A (IntAct/BioGRID/HPRD) [PMID 16253997, 17355966, 17998332, 20516061, 23870121, 24981860 and 7 more]; SETD1B (BioGRID) [PMID 17355966, 20516061, 23870121, 27563068, 37030068]; SETX (BioGRID) [PMID 37689310]; SF1 (IntAct) [PMID 28877994]; SF3A1 (BioGRID) [PMID 35271311]; SF3B1 (BioGRID) [PMID 35271311]; SFPQ (IntAct) [PMID 28877994]; SGF29 (IntAct) [PMID 28877994].
WDR82 interacts with SGTA (IntAct) [PMID 28877994]; SH3GL1 (IntAct) [PMID 28877994]; SH3KBP1 (IntAct) [PMID 28877994]; SHARPIN (BioGRID) [PMID 28775156]; SHKBP1 (IntAct) [PMID 28877994]; SIPA1L3 (IntAct) [PMID 28877994]; SLBP (IntAct) [PMID 28877994]; SMAD2 (BioGRID) [PMID 27703004]; SMN1 (IntAct) [PMID 28877994]; SMN2 (IntAct) [PMID 28877994]; SMTN (IntAct) [PMID 28877994]; SNRNP70 (IntAct/BioGRID) [PMID 28877994, 29802200]; SNRPA (BioGRID) [PMID 35271311]; SNRPB (BioGRID) [PMID 35271311]; SNRPC (BioGRID) [PMID 35271311]; SNRPF (BioGRID) [PMID 35271311]; SNW1 (IntAct) [PMID 28877994]; SNX9 (IntAct) [PMID 28877994]; SORBS1 (IntAct) [PMID 28877994]; SORBS2 (IntAct) [PMID 28877994]; SOX2 (BioGRID) [PMID 34732716]; SPINT1 (IntAct) [PMID 28877994]; SPTAN1 (IntAct) [PMID 28877994]; SPTBN1 (IntAct) [PMID 28877994]; SQSTM1 (IntAct/BioGRID) [PMID 28877994, 30581152].
WDR82 interacts with SRC (IntAct) [PMID 28877994]; SRRM2 (IntAct) [PMID 28877994]; SRRT (IntAct) [PMID 28877994]; SSR1 (IntAct) [PMID 28877994]; SSRP1 (BioGRID) [PMID 35271311]; STAU1 (BioGRID) [PMID 36232890]; STOML2 (IntAct) [PMID 28877994]; STON2 (IntAct) [PMID 28877994]; SUPT5H (BioGRID) [PMID 35271311]; TAF2 (BioGRID) [PMID 24981860]; TCP1 (BioGRID) [PMID 20516061, 37689310]; TERF2IP (BioGRID) [PMID 34079125]; TNIP2 (BioGRID) [PMID 27609421]; TOP1 (BioGRID) [PMID 24981860, 35271311]; TOP2A (BioGRID) [PMID 37689310]; TOX4 (IntAct/BioGRID) [PMID 20516061, 24981860]; TP53 (IntAct/BioGRID) [PMID 23870121]; TRAF3 (BioGRID) [PMID 26519536]; TRIM28 (BioGRID) [PMID 29955894]; TRIM67 (BioGRID) [PMID 36215168]; TTC4 (BioGRID) [PMID 37689310]; TUBA1A (IntAct) [PMID 27291054]; TUBB3 (IntAct) [PMID 27291054]; UCHL1 (BioGRID) [PMID 22939629, 32120844]; ULK3 (BioGRID) [PMID 22939629].
WDR82 interacts with USP14 (BioGRID) [PMID 30425250]; USP37 (BioGRID) [PMID 26299517]; VBP1 (BioGRID) [PMID 37689310]; VCP (BioGRID) [PMID 23383273]; WDR5 (IntAct/BioGRID) [PMID 20516061, 23870121, 27705803, 35831314]; WDR77 (HPRD) [PMID 16253997]; XPO1 (BioGRID) [PMID 26673895]; YY1 (BioGRID) [PMID 24981860]; ZC3H4 (IntAct/BioGRID) [PMID 24981860, 33767452, 35325203]; ZMYND11 (IntAct/BioGRID) [PMID 24981860]; ZRANB1 (BioGRID) [PMID 35944360].
WDR82 is in a complex with ASH2L (IntAct/CORUM) [PMID 12670868, 14681455, 17355966, 22266653, 23508102, 25998713 and 2 more]; BOD1 (IntAct/CORUM) [PMID 12670868, 14681455, 22266653, 23508102, 25998713, 26886794 and 1 more]; BOD1L1 (IntAct/CORUM) [PMID 12670868, 14681455, 22266653, 23508102, 25998713, 26886794 and 1 more]; CXXC1 (IntAct/CORUM) [PMID 12670868, 14681455, 17355966, 22266653, 23508102, 25998713 and 2 more]; DPY30 (IntAct/CORUM) [PMID 12670868, 14681455, 22266653, 23508102, 25998713, 26886794 and 1 more]; HCFC1 (IntAct/CORUM) [PMID 12670868, 14681455, 22266653, 23508102, 25998713, 26886794 and 1 more]; HCFC2 (IntAct/CORUM) [PMID 12670868, 14681455, 22266653, 23508102, 25998713, 26886794 and 1 more]; OGT (CORUM) [PMID 23508102]; RBBP5 (IntAct/CORUM) [PMID 12670868, 14681455, 17355966, 22266653, 23508102, 25998713 and 2 more]; SETD1A (IntAct/CORUM) [PMID 12670868, 14681455, 17355966, 22266653, 23508102, 25998713 and 2 more]; SETD1B (IntAct/CORUM) [PMID 12670868, 14681455, 17355966, 22266653, 23508102, 25998713 and 2 more]; WDR5 (IntAct/CORUM) [PMID 12670868, 14681455, 17355966, 22266653, 23508102, 25998713 and 2 more].